# negative regulation of toll-like receptor 2 signaling pathway

Organism: Homo sapiens
Source: miEAA, miRPathDB GO Biological process mature

microRNAs (3):
- hsa-miR-125b-5p
- hsa-miR-23a-3p
- hsa-miR-23b-3p
